myoseptum
Danio rerio, FishEnrichr library Phenotype GeneRIF

Set type: genes linked to the term through PubMed papers that mention both

Genes (9):
- flt4 (fms related receptor tyrosine kinase 4)
- svep1 (sushi, von Willebrand factor type A, EGF and pentraxin domain containing 1)
- hdac1 (histone deacetylase 1)
- lbx2 (ladybird homeobox 2)
- mir126a (microRNA 126a)
- gpc4 (glypican 4)
- cxcl12a (C-X-C motif chemokine ligand 12a)
- chodl (chondrolectin)
- sulf1 (sulfatase 1)
